Gene set: phthalate
Species: Homo sapiens
Database: Harmonizome dataset GeneRIF Biological Term Annotations
Set type: biological term
Association: gene-biological term associations from literature-supported statements describing functions of genes
Measurement: association by literature curation

Genes (9):
BAX, BCL2, GSTM1, H19, IGF2, LEF1, PPARA, PPARG, PPARGC1B
